Pseudobacillus badius: curated Gene Ontology annotations
Source: UniProt-GOA
Evidence codes: EXP inferred from experiment

L-phenylalanine dehydrogenase (NAD+) activity (molecular function, GO:0050175)
- pdh (Phenylalanine dehydrogenase): enables, EXP PMID:29051071
